Set: PMC9508118-42003 2022 3857 MOESM6 ESM.xlsx-e-Classification Of Camel SON Basal Genes - G Protein Coupled Receptors SON
Species: Homo sapiens
Database: Enrichr library Rummagene transcription factors
Study: PMC9508118
Set type: gene sets mined from supplementary tables of open-access papers
Resource: https://rummagene.com/

Genes (343):
GABBR1, CHRM4, NPY4R2, OPN1MW3, CELSR2, GRM2, ADGRF1, RXFP2, F2RL1, CCKAR, ADRA2A, LGR4, HTR1F, FZD2, LTB4R2, GPR150, ADGRD1, AVPR1A, QRFPR, SSTR3, DRD1, SSTR5, GPR179, F2RL2, TAS2R7,
GPR152, MC2R, ACKR4, CELSR1, OPN5, HRH3, HTR2C, P2RY12, UTS2R, BDKRB1, ADRA2B, S1PR3, S1PR2, GRM7, F2RL3, CCR6, GPR31, ADGRG4, TAS2R42, HTR7, GPR55, GPR157, NTSR1, ADGRG1, GPR37,
MRGPRX4, P2RY6, NPSR1, TAS2R10, C3AR1, LPAR3, SSTR1, ADCYAP1R1, MCHR1, GPRC5A, ADGRE2, NPY4R, GPR156, GPR135, GPR174, GPR101, OXGR1, FZD6, GPR35, CNR1, TBXA2R, CXCR6, CALCR, ADGRG6, BDKRB2,
GPR87, GPRC5C, GRM5, TAS2R39, ADGRG2, EDNRB, TAS2R13, DRD3, GPR137, TSHR, NPY2R, NMBR, GPR160, PTGDR, MC3R, TAS2R14, GPR107, S1PR4, ACKR5, OPRD1, LHCGR, OPRK1, MTNR1A, FZD8, CNR2,
GPR37L1, PTGER4, ADGRF5, GABBR2, PTGER2, TAAR6, OPRL1, LPAR6, CCR9, TAS2R31, HTR1D, GPR33, TAS2R1, RXFP1, PROKR1, TAS1R3, MRGPRX3, GPR141, P2RY2, SSTR2, PTGER1, F2R, NPFFR1, CCR10, FZD10,
GPR15, GPR84, GPRC5D, HTR2B, GPR82, CX3CR1, GPR27, GPR176, GPR158, ADGRL4, P2RY13, ADORA2B, ADGRL3, ADORA1, LPAR2, FFAR2, ADGRE1, CCR3, VIPR1, GHRHR, ADGRE5, TPRA1, GALR2, OXTR, TACR2,
GPR68, DRD5, GALR1, TAAR2, HTR1A, NTSR2, TACR1, LGR5, GHSR, PTGIR, TAAR1, GPR65, RHO, GPR183, MRGPRF, GRM4, ADGRA1, HCRTR2, CXCR3, NMUR1, OPN1LW, TAS2R20, GPR151, TAS1R2, CCR2,
P2RY10, CALCRL, ADGRG3, HTR1B, MTNR1B, TAS2R50, DRD4, FZD7, GPR26, OPN4, AGTR2, FFAR4, EDNRA, OPN1SW, XCR1, GRM6, APLNR, ADRB3, CELSR3, GLP1R, AVPR2, OPRM1, ADRA1A, GIPR, TACR3,
CHRM2, GPR20, ADGRL1, GPR4, LGR6, P2RY14, ADGRF3, CCRL2, FZD9, FFAR3, GLP2R, OPN1MW, CXCR4, DRD2, FZD1, GPR61, VIPR2, GPR142, GPR149, GPR88, TAAR8, ADGRV1, CYSLTR2, HRH2, GPR39,
MAS1, GPR62, TRHR, GPR42, SMO, HCAR1, NPBWR1, LPAR5, FSHR, CMKLR1, GPR85, GPER1, ADRB2, PTH1R, HCAR2, GRPR, GPR143, C5AR2, ADRA1B, SUCNR1, CHRM1, ADGRA2, ACKR3, TAS2R45, FZD5,
ADGRA3, GPR6, MRGPRX2, TAS2R38, TAS2R19, GPR161, AGTR1, PTGDR2, CHRM3, GNRHR, TAS2R43, ADGRG5, GPR3, TAS2R46, NPY1R, TAS2R41, GPR50, NPY5R, CYSLTR1, CMKLR2, GRM3, TAS1R1, S1PR1, RXFP4, C5AR1,
TAS2R30, GPR119, GPR132, ADGRF4, TAS2R36, PROKR2, GPR171, TAS2R33, CCR4, ADGRG7, CRHR2, HCRTR1, CCR7, GRM8, TAAR5, FZD3, GPR18, GPR17, GPR34, CXCR5, ADRA1D, CASR, MC5R, LPAR1, HTR4,
PTH2R, AVPR1B, S1PR5, ADGRB3, HTR2A, CCKBR, MC4R, PTGFR, CHRM5, NMUR2, GPR83, LPAR4, HRH1, BRS3, SCTR, NPFFR2, GPR173, P2RY1, MRGPRG, GPRC5B, ACKR2, GPR19, GRM1, GPR12, GPR22,
ADORA2A, CXCR2, ADGRL2, HTR5A, PTGER3, GPRC6A, GPR139, GPR162, HRH4, OPN1MW2, PTAFR, CCR5, ADGRB1, FZD4, GPBAR1, ADGRB2, GPR153, HCAR3
